Organism: Homo sapiens
Source: ChEA3, ReMap ChIP-seq library
Content: genes near the strongest ChIP-seq peaks of the factor, merged over experiments

Putative targets (1454):
CIRBP MIDN CIRBP-AS1 ATP5F1D MIR661 CBARP FAM174C METRN FBXL16 JMJD8 STUB1 ANTKMT JUNB WDR24 IER2 STX10 RHBDL1 CCDC106 MIR5684 KDM6B PIEZO1 TMEM88 RHOT2 TLCD1 NEK8
CYB5D1 SNORD4B SNORD42A PIDD1 RPLP2 SNORA52 CYSRT1 RNF208 SNORD4A PNPLA2 HAGHL CCDC78 RNF224 SLC34A3 MNT WDR90 ZNF581 CCDC85B SNORD42B KLF16 ZNF580 FIBP TUBB4B U2AF2 MAZ
GFER NOXO1 SYNGR3 MRPL24 CRACR2B PRRT2 PPP1R14B RPL23A PRCC PRDX2 PER1 NDOR1 TMEM203 FKBP2 RAB34 TPRN NR1D1 CD151 PLCB3 PAGR1 TRIM41 MIR4638 ZNF598 NPW PLEC
CIMIP2A MIR6883 TOR4A TBL3 FOSL1 ERF CDT1 SAPCD2 HNRNPF GPR137 STPG3 NELFB STPG3-AS1 ARHGDIA SLC25A22 CTSW ZBTB7B ZNF512B EIF4A1 SNORA48 PANO1 SNORD3J VAMP2 UCKL1 UAP1L1
RN7SL219P ESRRA CIC RNASEH2A SNORD10 PTMA VEGFB HSP90AB1 NEAT1 LENEP SNORA67 RNF151 TRIM7 EIF5A CD68 PRR7-AS1 ESYT1 ZC3H10 P4HB EEF1G MVP PRR7 SNORA78 ISG20L2 PHF23
SNHG9 FLAD1 RPS2 RPL41 GABARAP METTL25B TRAF4 H2AX UCKL1-AS1 TUT1 CATSPERZ ENTPD2 MAN1B1-DT MAN1B1 ACTB MCRIP2 DNAJC4 C2CD2L ZNF784 METTL26 GSK3A MIR1244-1 EFEMP2 MPDU1 RHOF
LINC01089 BAD GPS2 ALYREF SNORA64 ELP5 ANAPC11 SETD1B YBX2 SLC33A2 CTDNEP1 MAFK ANKRD13B DVL2 MIR4258 SAMD10 MIR6747 SNORA10 BBC3 MIR6875 MIR4647 TRIP6 CKS1B TRMT112 PRDX5
SHC1 POLR2L REXO1 GPT PROCA1 MIR4492 TSPAN4 KCNK4 SRRT APRT SSNA1 GIT1 ANAPC2 ARID3A NRARP PRPF6 NPB SLC2A4 NPDC1 UPK2 PTPN6 TRPT1 SNORD96A BCL9L NUDT22
SNORD95 MALAT1 MIR4505 RNU7-1 MIR6737 KIFC2 SENP3-EIF4A1 SPATA2L ZFTRAF1 C12orf57 MRGBP SNORD118 LINC01962 MSL1 CEND1 HMBS CREB3L4 MIR6786 TMEM107 PUSL1 SSBP4 SLC35B2 PPP1R16A FOXH1 VPS9D1-AS1
MRPL12 MTA2 SLCO4A1 ACAP3 ARL16 TUSC2 SLC39A1 CRTC2 SENP3 HYAL2 OGFR HGS RPS21 KISS1R HES7 OGFR-AS1 EFNA2 TRIM28 MIR3190 DPAGT1 IRF2BP2 TONSL RN7SL525P AHNAK MIR6727
PLEKHG2 RECQL4 CLDN7 ABHD17A LRRC14 NDUFB10 MIR4530 NHERF2 CHMP2A PCYT2 MILIP MAFG LAMA5 MIR200CHG MIR6807 TRIM47 TCEA2 SOX18 RNPEPL1 PFN1 MIR200C RASSF1-AS1 ANKMY1 NACC1 ZFP36
MIR141 RBM38 ENO3 UBE2M MZF1-AS1 TRMT1 DBN1 ATF4 BORCS6 CDK5 NAB2 UBC MIR5188 CFL1 ZBTB45 SIRT7 UFSP1 KIF22 SOX12 SLC4A2 NEMP1 DPM2 R3HDM4 RPS5 TFAP4
MIR4754 ZNF276 MIR6088 RACK1 PIP5KL1 RPL13A TONSL-AS1 SNORD32A LINC01977 LRRC45 VPS9D1 RPL3L ZNF837 CENPX MIR23A SNORD33 MIR425 NDUFAF3 MIR191 SNORD34 MIR27A SNORD35A RAC3 SOX15 WFIKKN1
MIR24-2 RASSF1 PA2G4 FASTK DUSP28 ZMYND10-AS1 SPAG7 AP4M1 DALRD3 MIR6893 SNORA70 MCM7 HYAL1 LINC01816 HMGA1 TMUB1 PYCR1 RPL10 MIR324 MIR6813 CCDC9 ALOXE3 INTS11 CPTP TNFSF13
RPS11 ZNHIT2 RN7SL688P ZFP36L2 PHPT1 RAD23A DBP ROM1 BHLHE40-AS1 MIR612 PIM3 SCARNA12 FAM89B ZNRD2 ZNRD2-DT ST6GALNAC4 COL9A3 HNRNPL EMD LINC01126 CIAO3 MAMDC4 EML3 HDGF MIR6864
BHLHE40 ALDOA DCXR TMEM184A ZNF771 SNORD35B AGAP3 PPP4C MIR6865 FLT3LG MIR647 PCBP1-AS1 MIR6515 CALR PLK3 MYADML2 EHBP1L1 WBP2 MIR6835 MIR6821 SLC25A10 METTL23 TM7SF2 JMJD6 MUS81
ABHD14A-ACY1 RPL7A TAS1R3 MED22 HYAL3 NAA80 GADD45GIP1 FUT7 MRPL49 MIR106B JTB DENND4B NEURL4 PCBP4 MIR93 SNORD24 LINC00324 MIR25 CYC1 FASN FAU SNORD36B RGS19 C11orf68 AJM1
THOC6 SNORD36A HCFC1R1 EDF1 SNORD36C PSD DRAP1 CLDN6 OPRL1 ACY1 ABHD14B VPS28 DLG4 AURKB SLC12A9-AS1 PPP1R37 CBX8 MIR4669 SEPTIN1 MIR1914 FBXL15 LINC01970 FLNA PGP GEMIN7-AS1
RIN1 LRRC25 SKIDA1 TNFRSF12A RNU6-927P ZMYND10 ATP6V0B PPP1R9B MAF1 LRRC24 LINC01730 IL40 MLLT10 MIR6787 MIR3188 IFRD2 PHB2 TBX6 HEXIM1 PYGO2 PDE4A BRICD5 CSNK1D FARSA EMG1
JUND ZFP36L1 B4GALT2 CLDN9 CDC37 ABCA2 ABHD14A BEST2 TBC1D10C LTBP3 SLC16A3 ANKRD13D SURF2 COPS6 CBX4 INTS1 SURF1 PPFIA3 PPP1CA MIR6726 C19orf73 MFSD11 NOTUM CARNS1 LINC00963
MIR150 MARK4 NANOS3 GEMIN7 TNRC18 ID1 LINC02166 ASIC3 LZTS2 MIR636 SLC25A11 RPL35 AGPAT2 HES1 ARPC5L CCND1 WDR6 KLHL17 RPL18 NFKBIE DPH2 DYNLT4 SPHK2 LINC02908 NOC2L
RNF167 GATD1 NRSN2 GREP1 ZNF487 E4F1 MINCR SRSF2 MIR3193 HSD17B1 SNORA80C GPAA1 RPS6KB2 RPS19BP1 MIR6808 CTDSP1 PLEKHN1 NRSN2-AS1 ACADVL CNPY4 TNPO2 C8orf82 RNU6-1238P CYB561D2 RNF225
TAF6 PDZD7 SFXN3 FARSA-AS1 LAMA5-AS1 ISYNA1 ZNF296 NPRL2 SGCA TBC1D17 MIR92B TMEM210 ACTG1 BRMS1 RALGDS WDR97 ZNF213-AS1 BTBD19 TRIM65 TMEM250 MUC1 BEST4 TPD52L2 OXLD1 DUS1L
MIR6847 SHARPIN CDKN2D SNORA57 CSKMT C11orf98 DAND5 PNKP ISG15 PCBP1 HES4 MIR6782 AKT1S1 CCDC137 UQCC3 KRI1 MLST8 MIR142 ICAM5 FSCN1 CABLES2 MIR132 MIR212 COASY CCDC24
PKMYT1 RPS16 F12 B3GAT3 EXOSC4 EFNA3 MGAT4B MHENCR SUPT5H LBHD1 IMPDH2 MIR126 ST6GALNAC6 PPP1R13L GRK2 MIR4736 GMEB2 ICAM1 MIR26B B4GAT1 LRRC26 ICAM4 SQSTM1 FERMT3 POLR1G
CD248 CAPN10-DT MIEF1 CAPN10 ASPSCR1 NAGLU LIN7B OVCA2 DIDO1 GID8 GET4 CDC25B TSPOAP1 MIR339 ACHE RNA5SP473 CENPB TMC6 RFNG GPS1 MIR3621 CDK4 PPP1R27 SEMA3B-AS1 SLC39A4
SEMA3B MARCHF9 ZNF497 MIR4292 DAZAP1 CYB561 CCDC88B ABHD16B LKAAEAR1 DDIT4-AS1 MRPS34 EME2 YPEL3 RPS6KB2-AS1 MIR1181 CUEDC2 CPSF1 CASKIN1 ZNF696 TRIR EPN1 RNF126 CA11 GRINA TRAF2
PSMG3-AS1 EFNA4 HIC1 STMN3 RTEL1 GET3 SMIM29 NME3 AP1S1 FOSB DDIT4 PIH1D1 ATXN7L3 LRFN4 TMC8 UBTF FSCN2 INTS5 SET MIR4653 MIR6751 CCDC57 RTEL1-TNFRSF6B TMEM129 FAAP20
ALDH16A1 TACC3 TLCD3B LINC02560 SLC29A1 MCRIP1 MATCAP1 RPS15 ZNF628 PERM1 SLC1A5 GAPDH PTPRCAP MIR6872 SS18L1 PSMA7 ABHD15 SACK1E GRK6 DCTPP1 SCRT1 ZNF865 MOGS PLCD3 SURF6
TRIB3 MIR3189 CYP27B1 CATSPERQ ZNF3 SLC52A2 LINC02288 SNORD41 TSPOAP1-AS1 MIR7155 SNHG19 LINC01775 SNORD60 EGFL7 ZNF213 PSMG3 TRAF7 GANAB FCGRT SLBP WDR38 MIR4750 SNAPC4 LSMEM2 MBLAC1
IRF2BPL ZNF584 PRR19 CEBPB PPP1R35 ACBD4 DVL1 GADD45B WBP1 NOL3 CEBPB-AS1 DPP7 PPDPF EEF1AKMT3 FBXL6 PDLIM7 HEXIM2 YIF1A TAFAZZIN TMEM151A ZMYND19 GALK1 SLC25A39 MLX SLC27A5
SYNGR2 HINFP SLC17A9 CXXC5-AS1 ACAP1 VGF GASAL1 DIPK1B VPS11 POLR2E KRTCAP2 TRIM46 PTK6 MICALL2 SDF2L1 LMNB2 MIR5695 RABL6 ZNF48 TP53I13 MIR4648 MZF1 CCDC183-AS1 INO80B-WBP1 PFN3
MIR4479 DPH1 DNASE1L1 INO80B UNC13D METTL1 NUBP2 UBXN1 FBXW9 MTX1 SREBF1 MGAT2 RPL36AL SCO2 SLCO4A1-AS1 ATN1 ALDH3B1 ARRDC1 SYCE2 ADCK5 AP5S1 WDR74 RNU2-2 FTL THBS3
FAM78A ADAM15 APC2 HMGN4 MRPL53 CHD3 PPRC1 EXOC3L1 GLI4 DPH7 BICDL2 TUBB3 DDA1 PAFAH1B3 ARHGAP45 CRIP1 SNORD38A RPL29 C20orf204 REX1BD SNORA17A AGRN CARD9 BCKDK TEDC1
MIR146B UNC45A CXXC5 KAZALD1 NACC2 ABHD8 PEDS1 DNLZ PEDS1-UBE2V1 SNHG7 TYMP SNHG16 RN7SL215P IQCN NAA38 PDE6G MAP2K3 SNORD22 LINC00659 ZCWPW1 CYGB ZGPAT SNORD30 ARFRP1 LYL1
EHD1 SPEF1 LINC01273 GAMT MIR6849 TUBA4B SYVN1 SNORD28 DCST1-AS1 MIR1234 CDC42BPG SNORD27 MEPCE SNHG1 MIR152 SNORD26 SLC3A2 SNORD25 SCYL1 DNASE1L2 FBXL19 HSF4 COPZ2 SERPINE1 TMEM151B
SNORD46 FBXL19-AS1 CORO1B PAQR4 MXRA7 KCNK7 MRPL43 ZNF764 RAB13 HDDC3 SNORD1C E2F4 HIRIP3 C9orf50 ERCC1 INO80E FSTL3 ISOC2 TWNK PMPCA SNORD55 ENTR1 PKN3 NAT14 PRCD
DGAT1 FIZ1 PTOV1-AS2 RN7SL657P RNU6-384P MRPL20 FOXO3 MIR4740 GIGYF1 ZNF526 RHBDF1 MPG TMEM115 CDK10 LIME1 CCDC116 DEDD2 DCST2 DCST1 GLB1L RPS8 LINC01569 BAHCC1 STK16 LTBP4
UNC93B1 MRPL4 MRPL38 SNAPC2 CCNL2 CIMAP1B SLC2A4RG VKORC1 ARID1A NFE2L1 ZNF775 MYL6B TGFB1 ARRB2 LINC02692 MIR4738 MYMX TTC31 SSH3 STIP1 LMNA UNK CCDC142 TNFRSF6B MIR1229
TMEM91 TRMT2A ZNF747 NRL SNORD1B TGFBR3L PBXIP1 NTMT1 REPIN1 MC1R YDJC MEX3A DCAF11 MIR3960 MIR4758 MIR301B CDK9 MAP3K11 GPR146 PTGDS PCNX3 SNORD1A OAZ1 RANBP1 ADRM1
MIR130B SOCS3 CTXN1 JSRP1 MYO1C CYP2W1 SLC19A1 PXN-AS1 RPLP0 GPX4 C8orf58 SRMS LCN12 MIR939 CNIH2 LCNL1 TSEN54 MIR6816 MIR4674 NALT1 FNDC11 NOXA1 GP1BA EXD3 ENTPD8
TRMT61A H3-3B SKI MIR5787 SNORD68 DDX39A NOTCH1 PAXX CASKIN2 ATG16L2 ZNF524 EEF1A2 RPL13 FPGS TRADD MIF4GD SMARCD2 ANXA2R SCAMP4 EEF2 MIR192 NDUFS8 LDB1 IFI30 MIR181C
KAT8 MIR4513 ADAT3 FBXL8 SCNN1D MIR181D SSC5D UBA52 MIR194-2 SNAI3 TOB2 ZGLP1 MED29 PIGO RNF44 CCDC183 MIR7114 KREMEN2 CTF1 ID3 ANP32B CRIP2 GRN RTN4RL1 CLCF1
PAF1 C8G PHF13 TNFSF12-TNFSF13 KHK PPM1N CTU2 RNF166 MIR4749 EMILIN1 SAMD11 SLC35E1 LINC01971 CASC3 KMT2B FBXW5 KCTD2 FTSJ3 USP5 CLIC3 GNAI2 CDCA3 NFKB2 BCL7C ABCB8
CDHR2 ARRDC1-AS1 RAI1 EHMT1 MAPKAPK3 TRIB1 TNFSF12 TRIM52 CAMTA2 ANKZF1 CSK ATG9A MRPL28 MKNK2 ODAD1 TBC1D24 CISH SNX33 MIR33B TRIM52-AS1 SCARB1 TPI1 LLGL2 MAP2K7 PRMT1
MYL11 ZBTB7A MIR762 TM9SF1 AURKAIP1 MIR6777 LFNG GNB2 NUTF2 IMP3 STOML2 EMP3 RNU6-362P SLC17A7 GLI1 CRABP2 SH2D3C SNORD37 KLHL21 RAB1B ALG3 EEF1AKMT4-ECE2 STX5 CENPT PRSS53
NFIC NTN3 RPL8 HM13-AS1 IGFLR1 SPESP1 IPO4 EFNA1 MIR4690 TMEM141 ZNF688 MIR6850 MXRA8 TBC1D10B SURF4 ABCB6 PSMC5 PFAS THEM6 TSSK4 CHMP4A HRC JADE2 SIPA1 MBD3
MRPL34 SUPT4H1 OST4 USP21 STKLD1 RPS14 FBXL18 CTC1 MIR7113 NARF-IT1 A1BG HTRA2 DOK3 PPAN NSMF PPAN-P2RY11 RMND5B THAP11 MIR4688 AUP1 COX19 AKT1 MED11 FOSL2 LINC01786
GNB1 FDX2 CCAR2 INHBE FRMD8 ANP32A FITM1 IRF3 CD7 PELP1 MIR194-2HG LSM4 LSM14B HYOU1 ATG9B ELMO3 ANO8 PTOV1-AS1 PLEKHH3 FOXK2 MIR4722 DOT1L GTPBP3 PSENEN PKM
MDP1 CKB AP3D1 SLC50A1 DNAAF2 SNAI3-AS1 BCL2L12 CABP4 PGAP6 MVD U2AF1L4 SLC25A19 UBE2J2 ZBTB42 SNORD105 PPOX GPR152 DQX1 MSRB1 ITPKC DLL4 LBX2-AS1 MIR1238 LBX2 COQ8B
DHPS ANGPTL6 PSME1 PCGF1 NUDT8 NKILA LINC01431 RNU6-9 AGAP2 PTGES2 YTHDF1 MIR4691 FGF22 PTGES2-DT IFFO1 LRRN4CL ZNF517 TSC2 MDK IER5L MEF2D RTN2 PTOV1 UQCR11 HCG11
RNU7-140P MED16 RPS27 NCAPH2 POLD1 ORAI3 ZNF768 RN7SL573P NQO2 LINC01011 SLC25A25-AS1 ZMYND8 BAX MIR4321 MRPL41 ZCCHC3 RTKN TUBA4A B9D2 TLX2 RINL EIF2B4 SNHG15 SNX17 LTC4S
PMEPA1 ATP6V0C PNPLA7 HSPB1 NTHL1 RN7SL619P SAMD14 LMF2 PRR34 FAAP100 DNAJB2 NT5C SNORD105B MIRLET7BHG GDF15 SPSB3 RN7SL560P UFC1 CPNE7 PRR34-AS1 MIR6848 PDLIM2 LRRC23 SETD1A DOC2A
SPACA4 FIMP1 EEIG1 GCN1 GPR62 TMBIM1 ARMC5 MIR1204 AMH ZNF34 SNORA77B MMP25 LIN37 SNORA9 RPS29 CALML6 SLC2A1-DT PVT1 NKPD1 SLC38A2 EMC9 NXT1 NR2F6 DPM3 EML2-AS1
SLC2A1 SLC34A1 ZFPM1 SRRM2-AS1 RN7SL684P MYL6 NARF-AS1 SRRM2 NBEAL2 CATSPERH HNRNPA1 PLPP7 VPS51 LRR1 SMCR2 CBX5 EML2 MIR328 DUSP1 MACROD1 SAE1 C1orf35 GZF1 P2RY11 MIR6768
ABHD15-AS1 MPV17L2 SPG7 FKBP5 C20orf181 ANKRD11 ZG16 IGFALS HRH3 ZC3H4 PIK3R2 LINC01270 CSTB B4GALT3 GGA3 MIR330 MAP1LC3B MAN2A2 PRPSAP1 FGF11 MIDEAS PLA2G15 POP7 MCM2 TPRA1
SHMT2 HMGA1P4 SYNCRIP MIR7703 LINC00184 TLE3 ATP5PD CNTNAP1 N4BP3 MIR3619 PSMC3IP PRKCZ-AS1 MIR4284 STARD10 INAFM1 RARA-AS1 RNY4P36 KLHDC4 FBXO31 GTF3C2 TRPM4 MRPS7 RNU5E-6P MIR5088 PTBP1
MRPL55 CBX3 RCE1 SPEN ANKRD40 MRPL58 ARAP1 TSFM HNRNPA2B1 KLF9 ATRIP RHBDF2 RN7SL499P IRF2BP1 RRP1 STX1A RUNDC3A-AS1 GALE MIR5189 DDX41 MIR6513 ECH1 RNF31 CCM2 RBBP8NL
TBC1D22A PSME2 TMEM145 CCDC12

Transcription factor: MYC (MYC proto-oncogene, bHLH transcription factor)
